Organism: Homo sapiens
Source: Harmonizome dataset HMDB Metabolites of Enzymes
Set type: metabolite
Association: protein-metabolite associations by manual literature curation
Measurement: association by literature curation

Genes (34):
PNLIPRP2, APOA1, LIPG, MOGAT1, LIPF, P4HB, SLC27A1, APOC3, CES1, CEL, PNPLA4, PNLIP, APOA5, CETP, DGAT2, APOB, LIPA, LIPC, CD36, LIPE, CPT2, PLB1, CPT1A, MOGAT2, APOA4,
MOGAT3, PNLIPRP1, CPT1B, MTTP, PNPLA3, LPL, DGAT1, MGLL, APOE

Gene list: TG(20:3n6/20:3n6/20:4(8Z,11Z,14Z,17Z))
Link: http://www.hmdb.ca/metabolites/HMDB53876
